Gene set: flemming body
Species: Homo sapiens
Database: Harmonizome dataset COMPARTMENTS Text-mining Protein Localization Evidence Scores
Description: A cell part that is the central region of the midbody characterized by a gap in alpha-tubulin staining. It is a dense structure of antiparallel microtubules from the central spindle in the middle of the intercellular bridge. (Gene Ontology, GO_0090543)
Set type: cellular component
Association: protein-cellular component associations from automated text-mining of biomedical literature
Measurement: association by text-mining

Genes (19):
- RAB11FIP3 (RAB11 family interacting protein 3)
- KIF23 (kinesin family member 23)
- CEP55 (centrosomal protein 55)
- ARF6 (ARF GTPase 6)
- RAB11B (RAB11B, member RAS oncogene family)
- RAB25 (RAB25, member RAS oncogene family)
- RAB43 (RAB43, member RAS oncogene family)
- RACGAP1 (Rac GTPase activating protein 1)
- ARHGEF12 (Rho guanine nucleotide exchange factor 12)
- ECT2 (epithelial cell transforming 2)
- PSD (pleckstrin and Sec7 domain containing)
- VAMP8 (vesicle associated membrane protein 8)
- RAB11A (RAB11A, member RAS oncogene family)
- TSG101 (tumor susceptibility 101)
- SQSTM1 (sequestosome 1)
- BRCA2 (BRCA2 DNA repair associated)
- PLK1 (polo like kinase 1)
- AURKB (aurora kinase B)
- MAP4 (microtubule associated protein 4)
